GO term: ecdysone metabolic process
Species: Drosophila melanogaster
Database: Gene Ontology annotations
Description: The chemical reactions and pathways involving ecdysone, (22R)-2-beta,3-beta,14,22,25-pentahydroxycholest-7-en-6-one, an ecdysteroid found in insects. It is the inactive prohormone of the moulting hormone ecdysterone and may have intrinsic hormonal activity at other stages of insect development.
Identifier: GO:0008205
Synonyms: ecdysone metabolism
Parent terms: is a sterol metabolic process; is a ecdysteroid metabolic process; is a secondary alcohol metabolic process
Child terms with annotated genes: ecdysone biosynthetic process (12)
Aspect: biological process
Evidence codes: IDA direct assay

Genes annotated directly (2):
- Eo (Ecdysone oxidase): involved in, IDA PMID:15813704
- scu (scully): involved in, IDA PMID:12917011

Further genes annotated to more specific terms (12):
Cyp6t3, dib, ecd, Marf, mld, phtm, sad, spo, spok, sro, usp, woc
